lipid transfer activity
Xenopus laevis, Gene Ontology annotations

Removes a lipid from a membrane or a monolayer lipid particle, transports it through the aqueous phase while protected in a hydrophobic pocket, and brings it to an acceptor membrane or lipid particle. This results in intermembrane transfer of lipids.

Identifier: GO:0120013
Synonyms: intermembrane lipid transfer activity
Parent terms: is a transporter activity; is a lipid carrier activity
Child terms with annotated genes: phospholipid transfer activity (1); sterol transfer activity (9); sphingolipid transfer activity (1)
Aspect: molecular function
Evidence codes: IEA electronic annotation; ISS sequence or structural similarity

Genes annotated directly (1):
- bltp3b.L (bridge-like lipid transfer protein family member 3B L homeolog): enables, ISS

Genes annotated directly: enables, IEA (8):
- cptp.L (ceramide-1-phosphate transfer protein L homeolog)
- gltp.L (glycolipid transfer protein L homeolog)
- gltp.S (glycolipid transfer protein S homeolog)
- gltpd2.L (glycolipid transfer protein domain containing 2 L homeolog)
- gltpd2.S (glycolipid transfer protein domain containing 2 S homeolog)
- mttp.2.S (microsomal triglyceride transfer protein, gene 2 S homeolog)
- mttp.S (microsomal triglyceride transfer protein, gene 1 S homeolog)
- plekha8.L (pleckstrin homology domain containing A8 L homeolog)

Further genes annotated to more specific terms (9):
cetp.L, osbpl3.L, osbpl3.S, osbpl6.L, star.S, stard3.L, star.L, osbpl6.S, stard3.S
